zinc ion import across plasma membrane
Nakaseomyces glabratus CBS 138, Gene Ontology annotations

The directed movement of zinc(2+) ions from outside of a cell, across the plasma membrane and into the cytosol.

Identifier: GO:0071578
Synonyms: zinc II ion plasma membrane import; zinc II ion transmembrane import; zinc import; zinc ion import into cell; zinc uptake
Parent terms: is a zinc ion transmembrane transport; is a inorganic cation import across plasma membrane
Aspect: biological process
Evidence codes: IEA electronic annotation

Genes annotated directly (1):
- CAGL0E01353g: acts upstream of or within, IEA
